Gene set: Oculodentodigital dysplasia
Species: Homo sapiens
Database: Enrichr library Rare Diseases AutoRIF ARCHS4 Predictions
Set type: genes associated with a disease
Resource: https://amp.pharm.mssm.edu/geneshot/

Genes (200):
ABCA12, ADGRF4, AFF4, AMOTL1, ANXA8L1, APP, ARHGAP29, ARHGAP35, ARHGEF12, ARHGEF5, ATP2A2, ATRN, BMPR2, BNC1, BPIFC, BPNT2, CALD1, CALU, CAMSAP2, CANX, CAPNS2, CD9, CDC42BPB, CDC42EP1, CDH3,
CDSN, CERS3, CHST3, CLCA2, CLIC4, CLOCK, CNOT12, COL16A1, COL17A1, COL4A2, COL4A5, CTNNA1, CTNNB1, CTNND1, CWH43, DAB2IP, DAG1, DENND2B, DLL4, DOCK1, DSC2, DSC3, DSG1, DSG2, DSG3,
DSP, DST, EFNB2, EMP1, EPAS1, EPB41L2, ESRP1, EXOC6B, EXT1, FAT1, FERMT1, FERMT2, FHIP1A, FKBP9, FLNB, FNDC3B, FRMD6, FZD6, GJA4, GJB2, GJB5, GNG12, GOLGA4, GPR87, GRHL3,
HDLBP, HECTD1, HR, HTRA1, IFFO2, IPO7, IRF6, ITGA2, ITGAV, ITGB1, ITPRIPL2, IVL, JCAD, JUP, KIAA1671, KIF13A, KIF1C, KIF5B, KIRREL1, KLF5, KLK7, KPLCE, KRT14, KRT16, KRT17,
KRT5, KRT6A, KRT6B, KRT6C, KTN1, LAD1, LAMB1, LAMB2, LAMC1, LDLR, LIFR, LIMA1, LMO7, LRIG3, LRP6, LRRC8A, LYPD3, MACF1, MAP4, MPDZ, MPRIP, MTUS1, MYO1B, MYO1E, MYO5B,
MYOF, NAV2, NCCRP1, NCKAP1, NDRG1, NDST1, NECTIN1, NFE2L1, NIBAN2, NRP1, OSBP, OSMR, PALLD, PANK3, PARVA, PDLIM5, PERP, PGLYRP3, PIK3C2A, PKP1, PKP3, PLS3, PNLIPRP3, PPFIBP1, PPL,
PTGFRN, PTK2, PTPN11, PTPN14, PTPN21, PTPRK, PTPRM, PXDC1, RAD23B, RAI14, RAPH1, RYK, SACK1B, SASH1, SDC1, SEPTIN10, SERPINB13, SERPINB5, SETD7, SFN, SH3D19, SH3PXD2A, SH3PXD2B, SH3RF2, SLC20A2,
SLC38A2, SLK, SMTN, SNX33, SOWAHC, SPTBN1, TANC1, TBX3, TEAD1, TGM1, THSD4, TJP1, TJP2, TM9SF3, TMTC1, TP63, TRIM29, TRIP12, UNC5B, WASL, WFDC5, WWC2, YAP1, YES1, ZNF750
